Organism: Homo sapiens
Source: miEAA, TAM Function precursor

microRNAs (2):
- hsa-mir-34b
- hsa-mir-449c

microRNA set: Multiciliated Cell Differentiation
